# nuclear membrane

Organism: Homo sapiens
Source: miEAA, miRPathDB GO Cellular component mature

microRNAs (24):
- hsa-miR-490-3p
- hsa-miR-6735-5p
- hsa-miR-1229-3p
- hsa-miR-195-5p
- hsa-miR-340-5p
- hsa-miR-34a-5p
- hsa-miR-92a-3p
- hsa-miR-193b-3p
- hsa-miR-101-3p
- hsa-miR-206
- hsa-miR-181b-5p
- hsa-miR-7843-5p
- hsa-miR-4436b-3p
- hsa-miR-649
- hsa-miR-6831-3p
- hsa-miR-5586-3p
- hsa-miR-218-5p
- hsa-miR-199a-5p
- hsa-miR-155-5p
- hsa-miR-320e
- hsa-miR-145-3p
- hsa-miR-30c-5p
- hsa-miR-16-5p
- hsa-miR-4632-5p
